eukaryotic translation initiation factor 2 complex (GO:0005850)
Homo sapiens, miEAA, GO Annotations indirect mature

microRNAs (185):
hsa-miR-640, hsa-miR-98-5p, hsa-miR-4273, hsa-miR-8062, hsa-miR-4284, hsa-miR-6715b-3p, hsa-miR-363-3p, hsa-miR-561-3p, hsa-miR-548ac, hsa-miR-2467-3p, hsa-miR-6878-3p, hsa-miR-526b-3p, hsa-miR-3689e, hsa-miR-371b-5p, hsa-miR-3689a-5p, hsa-miR-6739-3p, hsa-miR-320d, hsa-miR-222-3p, hsa-miR-20b-5p, hsa-miR-548d-3p, hsa-miR-4761-5p, hsa-miR-16-5p, hsa-miR-331-3p, hsa-miR-4720-3p, hsa-miR-9-3p,
hsa-miR-4446-5p, hsa-miR-7156-5p, hsa-miR-6808-5p, hsa-miR-30b-5p, hsa-miR-4316, hsa-miR-302b-5p, hsa-miR-6821-3p, hsa-miR-375-3p, hsa-miR-4649-3p, hsa-miR-665, hsa-miR-4282, hsa-miR-664b-3p, hsa-miR-125a-3p, hsa-miR-4757-5p, hsa-miR-7108-5p, hsa-miR-758-3p, hsa-miR-372-3p, hsa-miR-6884-5p, hsa-miR-221-3p, hsa-miR-6089, hsa-miR-1224-3p, hsa-miR-4477b, hsa-miR-3120-3p, hsa-miR-6813-3p, hsa-miR-486-3p,
hsa-miR-542-3p, hsa-miR-4635, hsa-miR-302c-3p, hsa-miR-106a-5p, hsa-miR-3689f, hsa-miR-100-3p, hsa-miR-320b, hsa-miR-520g-3p, hsa-miR-6892-5p, hsa-miR-6885-5p, hsa-miR-4474-3p, hsa-miR-548aj-3p, hsa-miR-520e-3p, hsa-miR-1827, hsa-miR-4257, hsa-miR-187-5p, hsa-miR-520c-3p, hsa-miR-302d-3p, hsa-miR-212-5p, hsa-miR-3663-5p, hsa-miR-7160-5p, hsa-miR-410-5p, hsa-miR-6790-3p, hsa-miR-8067, hsa-miR-27b-3p,
hsa-miR-5002-5p, hsa-miR-548z, hsa-miR-616-5p, hsa-miR-93-5p, hsa-miR-4722-5p, hsa-miR-203b-3p, hsa-miR-6809-3p, hsa-miR-548c-3p, hsa-miR-128-3p, hsa-miR-340-5p, hsa-miR-376b-5p, hsa-miR-940, hsa-miR-4470, hsa-miR-302a-3p, hsa-miR-186-5p, hsa-miR-302e, hsa-miR-24-3p, hsa-miR-4276, hsa-miR-6815-5p, hsa-miR-216a-3p, hsa-miR-6744-3p, hsa-miR-6865-5p, hsa-miR-5696, hsa-miR-302d-5p, hsa-miR-30c-5p,
hsa-miR-4680-5p, hsa-miR-875-5p, hsa-miR-7158-3p, hsa-miR-3929, hsa-miR-548j-3p, hsa-miR-5590-3p, hsa-miR-6131, hsa-miR-192-5p, hsa-miR-383-3p, hsa-miR-6867-5p, hsa-miR-1294, hsa-miR-548v, hsa-miR-132-3p, hsa-miR-17-5p, hsa-miR-548ah-3p, hsa-miR-302b-3p, hsa-miR-92a-3p, hsa-miR-548bb-3p, hsa-miR-1273h-3p, hsa-miR-142-5p, hsa-miR-374a-5p, hsa-miR-6809-5p, hsa-miR-579-3p, hsa-miR-1178-5p, hsa-miR-16-1-3p,
hsa-miR-548aq-3p, hsa-miR-888-5p, hsa-miR-3678-3p, hsa-miR-130b-5p, hsa-miR-6086, hsa-miR-6893-5p, hsa-miR-519d-3p, hsa-miR-378a-5p, hsa-miR-124-3p, hsa-miR-511-3p, hsa-miR-106b-5p, hsa-miR-520a-3p, hsa-miR-377-5p, hsa-miR-494-5p, hsa-miR-7-5p, hsa-miR-27a-3p, hsa-miR-3681-3p, hsa-miR-548h-3p, hsa-miR-485-5p, hsa-miR-4777-3p, hsa-miR-4753-3p, hsa-miR-3688-5p, hsa-miR-520d-3p, hsa-miR-6508-5p, hsa-miR-4478,
hsa-miR-3613-3p, hsa-miR-764, hsa-miR-328-5p, hsa-miR-7977, hsa-miR-21-5p, hsa-miR-373-3p, hsa-miR-548x-3p, hsa-miR-548am-3p, hsa-miR-2117, hsa-miR-218-5p, hsa-miR-4677-5p, hsa-miR-545-3p, hsa-miR-196a-5p, hsa-miR-5008-5p, hsa-miR-320c, hsa-miR-320a-3p, hsa-miR-212-3p, hsa-miR-20a-5p, hsa-miR-4804-3p, hsa-miR-520h, hsa-miR-520f-3p, hsa-miR-5190, hsa-miR-944, hsa-miR-7856-5p, hsa-miR-373-5p,
hsa-miR-4429, hsa-miR-144-3p, hsa-miR-891a-3p, hsa-miR-3973, hsa-miR-3934-5p, hsa-miR-3689b-5p, hsa-miR-376c-5p, hsa-miR-520b-3p, hsa-miR-548ae-3p, hsa-miR-323b-5p
